# SB-242718

Organism: Homo sapiens
Source: Probes & Drugs

Targets (8):
- CDC42 (cell division cycle 42): inhibitor; biochemical pActivity 6.04
- CSNK1A1 (casein kinase 1 alpha 1): inhibitor; biochemical pActivity 5.64
- CSNK1D (casein kinase 1 delta): inhibitor; biochemical pActivity 6.61
- CSNK1E (casein kinase 1 epsilon): inhibitor; biochemical pActivity 6.19
- ERBB3 (erb-b2 receptor tyrosine kinase 3): inhibitor; biochemical pActivity 5.84
- MAPK14 (mitogen-activated protein kinase 14): inhibitor; biochemical pActivity 6.32
- MAPKAPK2 (MAPK activated protein kinase 2): inhibitor; biochemical pActivity 7.74
- RAB14 (RAB14, member RAS oncogene family): inhibitor; biochemical pActivity 5.86
